# early myoclonic encephalopathy

Organism: Rattus norvegicus
Source: Rat Genome Database disease ontology annotations
Evidence codes: ISO sequence orthology

Genes annotated directly (9):
- Cdh1 (cadherin 1): ISO from ClinVar PMID:25741868
- Diras1 (DIRAS family GTPase 1): ISO from OMIA PMID:28223533
- Jmjd1c (jumonji domain containing 1C): ISO from ClinVar PMID:16199547
- Kcnd2 (potassium voltage-gated channel subfamily D member 2): ISO from ClinVar PMID:16199547; ISO from ClinVar PMID:17576681
- Kit (KIT proto-oncogene receptor tyrosine kinase): ISO from ClinVar PMID:25741868
- Scn1a (sodium voltage-gated channel alpha subunit 1): ISO from ClinVar PMID:10486327; ISO from ClinVar PMID:10521305; ISO from ClinVar PMID:10742094; 2 more
- Scn9a (sodium voltage-gated channel alpha subunit 9): ISO from ClinVar PMID:19763161
- Slc25a22 (solute carrier family 25 member 22): ISO from ClinVar PMID:15592994; ISO from ClinVar PMID:25741868
- Tbc1d24 (TBC1 domain family, member 24): ISO from ClinVar PMID:18414213; ISO from ClinVar PMID:22277662

Identifier: DOID:308
Synonyms: benign infantile myoclonic epilepsy; Early Childhood Epilepsy, Myoclonic; Epileptic seizures, myoclonic; Infantile Myoclonic Epilepsies; Infantile Myoclonic Epilepsy; Infantile Severe Myoclonic Epilepsy
Parent terms: is a neonatal period electroclinical syndrome; is a Myoclonic Epilepsies
Child terms with annotated genes: developmental and epileptic encephalopathy 3 (1)
